EDIL3
Homo sapiens, miEAA, NPInter mature

microRNAs (171):
hsa-miR-26b-3p, hsa-miR-19a-3p, hsa-miR-92a-1-5p, hsa-miR-103a-2-5p, hsa-miR-135a-3p, hsa-miR-603, hsa-miR-6807-3p, hsa-miR-556-3p, hsa-miR-548j-5p, hsa-miR-21-3p, hsa-miR-541-3p, hsa-miR-1-3p, hsa-miR-32-3p, hsa-miR-510-5p, hsa-miR-548d-3p, hsa-miR-4297, hsa-miR-206, hsa-miR-19b-1-5p, hsa-miR-449c-3p, hsa-miR-132-3p, hsa-miR-27b-3p, hsa-miR-548f-3p, hsa-miR-22-3p, hsa-miR-374b-3p, hsa-miR-135a-5p,
hsa-miR-3186-3p, hsa-miR-300, hsa-miR-1270, hsa-miR-137-3p, hsa-miR-186-3p, hsa-miR-1183, hsa-miR-548e-3p, hsa-miR-548x-3p, hsa-miR-181b-5p, hsa-miR-4275, hsa-miR-2115-3p, hsa-miR-580-3p, hsa-miR-302b-3p, hsa-miR-190b-5p, hsa-miR-3185, hsa-miR-101-3p, hsa-miR-617, hsa-miR-302f, hsa-miR-205-3p, hsa-miR-889-3p, hsa-miR-2054, hsa-miR-539-5p, hsa-miR-130a-3p, hsa-miR-4282, hsa-miR-377-3p,
hsa-miR-361-3p, hsa-miR-1277-3p, hsa-miR-3121-3p, hsa-miR-217-5p, hsa-miR-568, hsa-miR-509-3-5p, hsa-miR-1185-5p, hsa-miR-583, hsa-miR-4251, hsa-miR-3163, hsa-miR-219a-1-3p, hsa-miR-3065-3p, hsa-miR-380-3p, hsa-miR-383-5p, hsa-miR-513a-3p, hsa-miR-548c-3p, hsa-miR-4311, hsa-miR-301b-3p, hsa-miR-298, hsa-miR-216a-3p, hsa-miR-184, hsa-miR-620, hsa-miR-338-3p, hsa-miR-2116-3p, hsa-miR-641,
hsa-miR-508-3p, hsa-miR-216b-5p, hsa-miR-3123, hsa-miR-548l, hsa-miR-218-2-3p, hsa-miR-488-3p, hsa-miR-1248, hsa-miR-1272, hsa-miR-129-2-3p, hsa-miR-516b-3p, hsa-miR-548k, hsa-miR-548s, hsa-miR-375-3p, hsa-miR-873-5p, hsa-miR-548b-3p, hsa-miR-183-3p, hsa-miR-559, hsa-miR-557, hsa-miR-545-3p, hsa-miR-4273, hsa-miR-203a-3p, hsa-miR-1278, hsa-miR-548h-5p, hsa-miR-125a-3p, hsa-miR-496,
hsa-miR-944, hsa-miR-1246, hsa-miR-27a-3p, hsa-miR-199b-3p, hsa-miR-1915-3p, hsa-miR-367-3p, hsa-miR-516a-3p, hsa-miR-127-3p, hsa-miR-1184, hsa-miR-302d-3p, hsa-miR-92b-3p, hsa-miR-144-3p, hsa-miR-374a-3p, hsa-miR-3160-3p, hsa-miR-548w, hsa-miR-130b-3p, hsa-miR-520d-3p, hsa-miR-493-3p, hsa-miR-107, hsa-miR-4271, hsa-miR-17-3p, hsa-miR-607, hsa-miR-224-3p, hsa-miR-633, hsa-miR-218-1-3p,
hsa-miR-3143, hsa-miR-3201, hsa-miR-194-5p, hsa-miR-548g-3p, hsa-miR-301a-3p, hsa-miR-190a-5p, hsa-miR-454-3p, hsa-miR-548i, hsa-miR-212-3p, hsa-miR-363-3p, hsa-miR-548n, hsa-miR-10b-3p, hsa-miR-223-3p, hsa-miR-4261, hsa-miR-411-3p, hsa-miR-1205, hsa-miR-379-3p, hsa-miR-195-3p, hsa-miR-135b-3p, hsa-miR-25-3p, hsa-miR-16-1-3p, hsa-miR-548a-5p, hsa-miR-875-3p, hsa-miR-3074-3p, hsa-miR-1276,
hsa-miR-4295, hsa-miR-509-3p, hsa-miR-524-3p, hsa-miR-590-3p, hsa-miR-708-3p, hsa-miR-199a-3p, hsa-miR-613, hsa-miR-16-2-3p, hsa-miR-2113, hsa-miR-1914-3p, hsa-miR-26a-2-3p, hsa-miR-34b-3p, hsa-miR-142-3p, hsa-miR-181c-3p, hsa-miR-296-3p, hsa-miR-128-3p, hsa-miR-548a-3p, hsa-miR-4320, hsa-miR-409-5p, hsa-miR-3174, hsa-miR-381-3p
